GO term: positive regulation of smooth muscle cell proliferation
Species: Xenopus laevis
Database: Gene Ontology annotations
Description: Any process that activates or increases the rate or extent of smooth muscle cell proliferation.
Identifier: GO:0048661
Synonyms: positive regulation of SMC proliferation; up regulation of smooth muscle cell proliferation; up-regulation of smooth muscle cell proliferation; upregulation of smooth muscle cell proliferation
Parent terms: is a positive regulation of cell population proliferation; is a regulation of smooth muscle cell proliferation
Regulates: positively regulates smooth muscle cell proliferation
Aspect: biological process
Evidence codes: ISS sequence or structural similarity

Genes annotated directly (3):
- id2.L (inhibitor of DNA binding 2 L homeolog): acts upstream of or within, ISS
- rbpms2.S (RNA binding protein with multiple splicing 2 S homeolog): acts upstream of or within, ISS
- id2.S (inhibitor of DNA binding 2 S homeolog): acts upstream of or within, ISS
